BIPOLAR DISORDER WITH MOOD-INCONGRUENT PSYCHOSIS
Homo sapiens, Enrichr library GWAS Catalog 2025

Set type: genes mapped to variants associated with a trait
Resource: https://www.ebi.ac.uk/gwas

Genes (15):
MYOM3, TRANK1, INPP4A, ATP6V1H, FBLN2, GNL3, PBRM1, KIF5B, BASP1, LRBA, AKR1D1, PRSS35, SNAP91, TMEM217, NUMB
